# withdrawal disorder

Organism: Homo sapiens
Source: Harmonizome dataset GWASdb SNP-Disease Associations
Set type: disease
Association: gene-disease associations by manual GWAS curation
Measurement: genetic association by data aggregation from genome-wide association and other genetic association studies

A substance-related disorder that occurs upon the abrupt discontinuation/separation or a decrease in dosage of the intake of medications, recreational drugs, and alcohol. (Human Disease Ontology, DOID_0060001)

Genes (16):
KDM4C, CCDC191, KCNN2, NIM1K, AKAP6, MTUS2, PSAP, RARB, LUZP2, AADAT, ADARB2, ADRB2, GPR176, FGF12, PPP6R1, ADAMTS9

Link: http://jjwanglab.org/gwasdb/gwasdb2/gwasdb2/go_trait/DOID:0060001
